Set: SCC15
Species: Homo sapiens
Database: Harmonizome dataset CCLE Cell Line Gene Expression Profiles
Description: Human tongue squamous cell carcinoma cell line. (BRENDA Tissue and Enzyme Source Ontology, BTO_0005102)
Set type: cell line
Association: gene-cell line associations by differential expression of gene across cell lines
Measurement: gene expression by microarray

High expression (144):
- VNN3P (vanin 3, pseudogene)
- RELA (RELA proto-oncogene, NF-kB subunit)
- IFNGR1 (interferon gamma receptor 1)
- PCNX3 (pecanex 3)
- LOC100652770
- NADSYN1 (NAD synthetase 1)
- FLJ31104
- PTPRK (protein tyrosine phosphatase receptor type K)
- ZC3H12A (zinc finger CCCH-type containing 12A)
- KDM2A (lysine demethylase 2A)
- SLC38A9 (solute carrier family 38 member 9)
- SART1 (spliceosome associated factor 1, recruiter of U4/U6.U5 tri-snRNP)
- LINC02880 (long independently transcribed non-coding RNA 2880)
- ANKUB1 (ankyrin repeat and ubiquitin domain containing 1)
- CXCL6 (C-X-C motif chemokine ligand 6)
- MED23 (mediator complex subunit 23)
- SLC2A12 (solute carrier family 2 member 12)
- C6orf58 (chromosome 6 open reading frame 58)
- GPR87 (G protein-coupled receptor 87)
- SLC18B1 (solute carrier family 18 member B1)
- TPCN2 (two pore segment channel 2)
- DUOXA1 (dual oxidase maturation factor 1)
- TNFAIP3 (TNF alpha induced protein 3)
- RALA (RAS like proto-oncogene A)
- CFL1 (cofilin 1)
- MAP3K13 (mitogen-activated protein kinase kinase kinase 13)
- DSG3 (desmoglein 3)
- SERPINB4 (serpin family B member 4)
- S100A8 (S100 calcium binding protein A8)
- SCYL1 (SCY1 like pseudokinase 1)
- VNN1 (vanin 1)
- SERINC1 (serine incorporator 1)
- CLDND1 (claudin domain containing 1)
- BIRC2 (baculoviral IAP repeat containing 2)
- SLC31A2 (solute carrier family 31 member 2)
- HSD17B3 (hydroxysteroid 17-beta dehydrogenase 3)
- PRMT5-AS1 (PRMT5 antisense RNA 1)
- RHCG (Rh family C glycoprotein)
- SPRR2A (small proline rich protein 2A)
- IL36G (interleukin 36 gamma)
- VNN2 (vanin 2)
- SPRR2G (small proline rich protein 2G)
- PGLYRP4 (peptidoglycan recognition protein 4)
- DPF2 (double PHD fingers 2)
- IRF6 (interferon regulatory factor 6)
- DUOX2 (dual oxidase 2)
- CSNK1A1 (casein kinase 1 alpha 1)
- APOBEC3A (apolipoprotein B mRNA editing enzyme catalytic subunit 3A)
- EIF1AD (eukaryotic translation initiation factor 1A domain containing)
- RBM4 (RNA binding motif protein 4)
- SPRR1B (small proline rich protein 1B)
- MMP12 (matrix metallopeptidase 12)
- SCGB1A1 (secretoglobin family 1A member 1)
- CDH3 (cadherin 3)
- CD82 (CD82 molecule)
- MRGPRX3 (MAS related GPR family member X3)
- PERP (p53 apoptosis effector related to PMP22)
- SPRR2C (small proline rich protein 2C (pseudogene))
- SEC61G (SEC61 translocon subunit gamma)
- MMP13 (matrix metallopeptidase 13)
- ENTPD3 (ectonucleoside triphosphate diphosphohydrolase 3)
- CXCL11 (C-X-C motif chemokine ligand 11)
- TBC1D23 (TBC1 domain family member 23)
- S100A7A (S100 calcium binding protein A7A)
- S100A9 (S100 calcium binding protein A9)
- B4GALNT2 (beta-1,4-N-acetyl-galactosaminyltransferase 2 (SID blood group))
- RCE1 (Ras converting CAAX endopeptidase 1)
- C1orf74 (chromosome 1 open reading frame 74)
- ADGRF4 (adhesion G protein-coupled receptor F4)
- USP6 (ubiquitin specific peptidase 6)
- CXCL1 (C-X-C motif chemokine ligand 1)
- SUN3 (Sad1 and UNC84 domain containing 3)
- CTTN (cortactin)
- LAMP1 (lysosome associated membrane protein 1)
- KAT5 (lysine acetyltransferase 5)
- ATP6V0D2 (ATPase H+ transporting V0 subunit d2)
- STX7 (syntaxin 7)
- RP1 (RP1 axonemal microtubule associated)
- LCN2 (lipocalin 2)
- MYO1B (myosin IB)
- TOP6BL (TOP6B like initiator of meiotic double strand breaks)
- DUOX1 (dual oxidase 1)
- SERPINB3 (serpin family B member 3)
- ZFP42 (ZFP42 zinc finger protein)
- S100A12 (S100 calcium binding protein A12)
- CFB (complement factor B)
- BIRC3 (baculoviral IAP repeat containing 3)
- NIPAL4 (NIPA like domain containing 4)
- LTO1 (LTO1 maturation factor of ABCE1)
- CXCL3 (C-X-C motif chemokine ligand 3)
- TSC22D2 (TSC22 domain family member 2)
- TYMP (thymidine phosphorylase)
- GPR107 (G protein-coupled receptor 107)
- SOD2 (superoxide dismutase 2)
- KRT6B (keratin 6B)
- MGAT1 (alpha-1,3-mannosyl-glycoprotein 2-beta-N-acetylglucosaminyltransferase)
- CERS3 (ceramide synthase 3)
- ZNF226 (zinc finger protein 226)
- SDC4 (syndecan 4)
- ARSI (arylsulfatase family member I)
- RHBDF2 (rhomboid 5 homolog 2)
- OLFM4 (olfactomedin 4)
- LOC100129550
- WFDC5 (WAP four-disulfide core domain 5)
- CXCL8 (C-X-C motif chemokine ligand 8)
- SLC71A2 (solute carrier family 71 member 2)
- PIGR (polymeric immunoglobulin receptor)
- PTGES (prostaglandin E synthase)
- FPR1 (formyl peptide receptor 1)
- HES2 (hes family bHLH transcription factor 2)
- CFAP251 (cilia and flagella associated protein 251)
- PNLIPRP3 (pancreatic lipase related protein 3)
- RNASE7 (ribonuclease A family member 7)
- SERPINB13 (serpin family B member 13)
- SLFN5 (schlafen family member 5)
- PC (pyruvate carboxylase)
- MIR205 (microRNA 205)
- TMEM134 (transmembrane protein 134)
- ARHGEF37 (Rho guanine nucleotide exchange factor 37)
- KRT16 (keratin 16)
- TNFRSF9 (TNF receptor superfamily member 9)
- LCE3D (late cornified envelope 3D)
- IL1B (interleukin 1 beta)
- POLD4 (DNA polymerase delta 4, accessory subunit)
- GBP6 (guanylate binding protein family member 6)
- MYO1H (myosin IH)
- DSC3 (desmocollin 3)
- COXFA4L3 (cytochrome c oxidase associated subunit FA4L3)
- MMP7 (matrix metallopeptidase 7)
- LAMC2 (laminin subunit gamma 2)
- PPP1CA (protein phosphatase 1 catalytic subunit alpha)
- C3 (complement C3)
- MIR22HG (MIR22 host gene)
- RHOD (ras homolog family member D)
- DNAH17 (dynein axonemal heavy chain 17)
- DRC11 (dynein regulatory complex subunit 11)
- SCPEP1 (serine carboxypeptidase 1)
- SF3B2 (splicing factor 3b subunit 2)
- COL17A1 (collagen type XVII alpha 1 chain)
- A2ML1 (alpha-2-macroglobulin like 1)
- CCL20 (C-C motif chemokine ligand 20)
- PER1 (period circadian regulator 1)
- FADD (Fas associated via death domain)
- C7orf57 (chromosome 7 open reading frame 57)

Low expression (145):
MBLAC2, HMX2, NAXE, HOXB8, PAGR1, HPCA, LOC285768, GNG3, LOC400692, NDUFS8, TADA3, MCUR1, PCK1, PLG, CCDC90B, ZNF672, H2AX, CCDC30, HINT1, ZNF90, UBE3D, C14orf39, TIMM10, NAF1, TEX12,
COA4, LOC93432, GPR6, ANTKMT, JTB, RSPH9, OCLM, CFAP46, GIT1, KCNAB2, MRPL16, ACSBG2, ABCB10, SLC25A15, FAM187B, SAC3D1, SVIP, DCPS, TEDC2, TMEM135, ACAT1, HMBS, PTPN18, HINT2, RFX7,
KIF9, SLC7A13, RSAD1, C10orf55, ZNF174, RPUSD1, INO80E, POLR3K, RBMY3AP, ZNF775, MSANTD1, MGRN1, MAGEB18, NDUFS1, H1-5, BCKDHB, MCRIP2, AFG1L, NDUFB10, CCDC160, SSX2IP, WDR82, CISD1, RIOK1, CIAO1,
NCAPD3, ST6GAL2, EEF2K, CHD1L, NSMCE4A, DTNBP1, SSBP4, MACIR, DLEU1, MRPL34, USE1, ERICH4, ZBTB24, NLGN4X, TADA1, SMIM11, ZNF471, DCLK3, ABCB4, IGFLR1, UBL4A, TFB2M, GTF3A, MAGEB6, ZNF254,
PRPF19, THAP3, ANKRD39, CMC1, ZNF668, KCTD6, HAND2-AS1, SPMIP6, RAPGEF6, NLRP6, FTCDNL1, TOMM5, C19orf44, TLE6, LOC100128840, KCNK13, PPM1M, COX5A, C3orf80, ATP1A2, TOE1, DDHD1, PIEZO2, UBXN8, PEX26,
FDPS, PANK1, SNRNP25, DECR2, BUD13, THOP1, ARGLU1-DT, THYN1, B3GALT2, ALG9, PSMG4, NDUFC1, MRPL57, NFX1, LY6G6D, LRWD1, KIR2DL1, HYAL3, GPD1L, CNST
